indoleamine 2,3-dioxygenase activity
Xenopus tropicalis, Gene Ontology annotations

Catalysis of the reaction: D-tryptophan + O2 = N-formyl-D-kynurenine.

Identifier: GO:0033754
Parent terms: is a oxidoreductase activity, acting on single donors with incorporation of molecular oxygen, incorporation of two atoms of oxygen
Aspect: molecular function
Evidence codes: IBA biological aspect of ancestor

Genes annotated directly (1):
- ido2 (indoleamine 2,3-dioxygenase 2): enables, IBA
